Organism: Homo sapiens
Source: MSigDB 2026.2.Hs, GO biological process

Members (11):
SCN5A KCNA5 TBX18 CACNA1D RYR2 HCN4 CACNA1G SCN3B HCN1 HCN3 ANK2

Gene list: GOBP_SA_NODE_CELL_TO_ATRIAL_CARDIAC_MUSCLE_CELL_SIGNALING
SA node cell to atrial cardiac muscle cell signaling
Exact source: GO:0086018
